# small protein activating enzyme activity (GO:0008641)

Organism: Danio rerio
Source: FishEnrichr library GO Molecular Function 2018
Set type: genes annotated to a Gene Ontology molecular function

Genes (9):
uba2, mocs3, uba5, uba1, uba3, atg7, sae1, uba7, nae1
